Organism: Homo sapiens
Source: ChEA3, ARCHS4 co-expression library
Content: the 300 genes whose expression follows the factor's most closely across public RNA-seq samples

Co-expressed genes (300):
WNT10A, SEC14L2, WHRN, HTR3D, PAXBP1P1, ALOX12P1, CYTH2, USP17L1, ARHGEF1, CYTH1, AKNA, OR4S1, NBEAL2, FMNL1, SBNO2, GRK2, LENG8, FBRS, IGLC4, ARHGAP45, PER1, ARHGAP4, SIPA1, TMEM259, TMC6,
SF1, TYK2, CLASRP, REXO1, CCDC88B, CSK, TMC8, TCIRG1, MLLT6, ABCA7, SUN2, RNF166, ATG2A, DNM2, FAM193B, SMAP2, STAT5B, CRTC2, TGFB1, RARA, JUND, STK10, MED15, DCAF15, RASAL3,
LRCH4, WAS, PPP6R1, GMIP, MAP3K11, OR7E130P, CSNK1G2, KMT2B, MYO9B, SPOCK2, ADGRE5, EML3, PSD4, ARHGAP30, TRABD, EFHD2, ARAP1, STAT6, GAK, ZAP70, RASGRP2, OGFR, ADGRF5P2, KMT2D, GRK6,
CORO7, KDM2A, ANAPC2, HCLS1, TEPSIN, CD37, PPP1R12C, KLF2, MYO1G, ZBTB7B, GPSM3, UPF1, SLC12A9, NOP53, CSNK1D, NXF5, ARRB2, DENND4B, CORO1A, PLCB2, HLA-B, EHBP1L1, ADAM8, ACAP1, KCNN4,
RIN3, PRKD2, ZNF276, PITPNM1, CARMIL2, CIC, PCNX3, ARHGEF2, PTK2B, TBC1D10C, DENND1C, ZNF646, SHKBP1, SH3BP1, ARHGAP27, TNFRSF14, MAN2C1, LIMD2, TREML5P, KLF13, RNF44, PPP1R9B, MED25, NFKB2, IL4R,
VASP, HLA-A, LRWD1, DEF6, PACS1, ZMIZ2, SBF1, PHF1, CAPN15, RASSF5, XAB2, SYMPK, PTPN6, TUBGCP6, MYO1F, KIF21B, TNFRSF1B, FGD3, PARVG, RAPGEF1, CCDC88C, PPP1R18, NLRP1, ZNF865, HDAC10,
ABHD17A, ITGAL, XPO6, MICAL1, GGA3, TNK2, FAM78A, ELF4, ACIN1, PIK3CD, SF3A2, LSP1, TCF7, SRRM2, MAPK8IP3, SART1, ITGB2, CYTH4, HLA-E, DOT1L, MARK2, SAP25, PKN1, CARD11, AP5Z1,
ATG16L2, CAMTA2, ITGAX, UNC13D, DGKZ, PGGHG, GIGYF1, TMEM63A, RELB, RAB43, NDOR1, ADCY7, INPP5D, OR9H1, WASH2P, NLRC5, FAM53B, AP5B1, DPEP2, MOB3A, PREX1, ARHGEF18, SRCAP, SUPT6H, IKZF1,
DHX34, JADE2, ANKRD13D, LMF2, ATP2A3, SNRNP70, IL6RP1, SMCR8, JUNB, FGR, AKAP17A, PNPLA6, ICAM3, MIB2, PPM1M, WDTC1, ZSWIM8, TTC7A, DOCK2, RASA3, ATP13A1, GNAI2, CXCR3, GNB2, PARP10,
SETD1B, PXN, LAPTM5, MINK1, RELT, AMPD2, R3HDM4, TLE5, DENND3, ABTB1, SPI1, SRRT, RAB35, KCNAB2, ZDHHC18, MAP3K3, WASH6P, TFEB, SEMA4D, MEF2D, EVL, CYBA, GTPBP1, NADK, INTS1,
STK40, BCL3, CD7, DOK3, SH3BP2, ARID5A, FRAT1, BTN3A1, WDR81, LCP2, CLCN7, LCP1, TLE3, NFAM1, IL6R, FAM157A, HLA-C, WIPF1, BFSP2, CTDP1, ARHGDIA, SKIC2, P2RY8, EHD1, TCF20,
ZYX, HDAC7, ULK1, IL16, STXBP2, CTDSP1, ENGASE, INPPL1, NUP210, ALOX5, KDM6B, CFP, CHD3, YPEL3, PKD1P1, HMGXB3, PHRF1, ELL, PRR12, PIEZO1, RBM38, NCF1C, SASH3, TNRC18, RGS14

Transcription factor: ZNF335 (zinc finger protein 335)
